Transcription factor: HOXA11 (homeobox A11)
Species: Homo sapiens
Database: ChEA3 tissue library, brain
Content: genes co-expressed with the factor in samples of this tissue

Co-expressed genes (300):
KRT8P28, RP3-377O6.2, IGHV3-64, OR3B1P, MCM2, PPP1R10P1, RP11-358N4.3, SLC10A2, KYNUP2, CCR2, NLRP4, MPHOSPH8, DGCR5, PHB1P4, SLAMF8, GH1, RP11-112J1.3, RPSAP37, FBXL5, MTX3, CTD-2651B20.4, HMGN2P28, TUBBP9, COPS7B, LTK,
DEUP1, SOX17, UBL5P2, SCAF11, POM121C, CNOT6, GAPDHP67, TCTN1, KIF4B, CECR7, HSPA12B, NRCAM, PDP2, ROPN1B, RP11-483K5.2, CTD-2267D19.4, ABC7-42404400C24.1, PBX3, C8orf33, DNASE1L1, NUCLEOLINP1, HNRNPLL, HOXA10, CTD-3236F5.1, SUZ12,
RP11-288E14.2, DSC1, CCDC127, COL19A1, COL14A1, RO60, RTL10, EEF1A1P24, MRPL32, SPATA4, RP11-551L14.8, FTLP14, GPLD1, KIF25, PLPPR2, RPL21P28, PAX9, PRH1, COL12A1, COL25A1, SLC22A3, SRARP, PGM5, PPHLN1, RP11-274B21.4,
RP11-846F4.6, GRK7, FAM86MP, POM121, LECT2, MTA2, RBM5, COL1A2, COL5A1, KCNMB1, EGLN1, GNGT1, TMOD3, ADGRA2, TMED3, RP11-464D20.2, MTATP6P3, OSBPL9P4, CDK13, TMEM181, TXNP3, CIART, NPR3, ZDHHC4, RP11-274B21.3,
PLCXD1, KIR3DX1, DDI2, ZNF704, COL5A2, ARSD, RTEL1, ADAM18, MIXL1, MYOD1, PRRX1, INTS5, MME, HYDIN, EDNRA, XXBAC-BPG34I8.3, FERMT1, PRCC, RP11-12A20.4, SULT1A4, COL26A1, ARHGAP25, RP1-232L24.4, ERGIC3, JAG2,
ECEL1, EMILIN1, RP11-628J14.1, SLC28A3, CNOT2, TWIST2, COL3A1, TNRC6A, PITX1, SLC71A2, PRSS56, LRRC31, PLOD3, PLIN3, SNX31, TBX3, ERAP2, CBFB, MEOX2, LINC00265-2P, FYB2, WFIKKN2, CPN1, RP11-834C11.12, LPIN1,
RARG, BZW2, PCDHGA12, COL23A1, AC097374.2, LRRTM2, RP4-673D20.3, RIOX1, BCS1L, SMARCE1P1, HMGA2, OMP, SP140L, TTYH3, RP11-495P10.9, TMEM192, HSD3BP1, RP11-421E17.4, FAM30B, RP11-64K7.1, FAM110B, RP4-673D20.5, HMCN1, ITPR3, HOXD9,
CLUHP5, COL16A1, LAMB3, AGTR2, ZMIZ1, HOXD11, CTD-2062F14.2, EGR1, POLR3DP1, HOXC10, NPIPB4, FASTKD5, SLC4A2, TMEM125, RP11-639F1.2, NKX3-1, FBN1, GARRE1, KRT8P18, MXRA5, KRT80, HAND2, AMFR, RP11-974F13.1, NIBAN2,
C19orf33, SULF2, AC003989.3, FBLN2, HOXD10, TNMD, ROCK1, C2CD3, NSD3, SFN, GOLGA6B, FBLN1, MYEOV, DRAP1, IRAK1, EEF1A1P4, PPM1L, WIF1, ACADL, AREG, ZNF578, IL2RA, COL21A1, PLEKHG4, RTCB,
NKX2-8, TAGLN2, P4HB, H1-10, EHBP1L1, PCOLCE, MT1B, KIFC3, TMEM100, KRT7, MST1R, FLNB, RHOD, DDR2, ABCC3, MYO1C, GJD3, HOXD13, HOXA10-HOXA9, SRP14, HPRT1, COL6A3, FLII, GPRC5A, OR6M1,
SHC1, COL8A2, TUBA1C, HOXC11, FOSL1, JUND, ALG9, SEMA3F, LTBP4, REN, EREG, RP11-178D12.2, CD248, DYNC2I2, BHLHA15, SVEP1, LOXL2, DCHS1, ZNF407, DCN, NKX2-1, AIG1, HP, CAVIN1, GRP,
TP53TG3B, EVPL, ADAMTS20, SBNO2, S100A16, FBN2, GOLGA2P9, NYNRIN, COL6A2, ITGA3, DLX5, COX6CP13, PLP2, LMOD3, GANAB, PXN, PMS2P6, KRTAP2-3, CHRND, EVC, GNPAT, CD209, BTBD7P1, LRRC59, PKM
